# synaptic vesicle recycling

Organism: Mus musculus
Source: Gene Ontology annotations
Aspect: biological process
Evidence codes: IBA biological aspect of ancestor; IDA direct assay; IEA electronic annotation; IMP mutant phenotype; ISO sequence orthology; ISS sequence or structural similarity; NAS non-traceable author statement; TAS traceable author statement

The trafficking of synaptic vesicles from the pre-synaptic membrane so the vesicle can dock and prime for another round of exocytosis and neurotransmitter release. Recycling occurs after synaptic vesicle exocytosis, and is necessary to replenish presynaptic vesicle pools, sustain transmitter release and preserve the structural integrity of the presynaptic membrane. Recycling can occur following transient fusion with the presynaptic membrane (kiss and run), or via endocytosis of presynaptic membrane.

Genes annotated directly (17):
- Ap3d1 (adaptor-related protein complex 3, delta 1 subunit): involved in, NAS PMID:15537701
- Ap3s1 (adaptor-related protein complex 3, sigma 1 subunit): involved in, NAS PMID:15537701
- Syt7 (synaptotagmin VII): involved in, IMP PMID:24569478
- Ap1s2 (adaptor-related protein complex 1, sigma 2 subunit): acts upstream of or within, IMP (occurs in hippocampus) PMID:20203623
- Git2 (GIT ArfGAP 2): involved in, IBA
- Ap3s2 (adaptor-related protein complex 3, sigma 2 subunit): involved in, NAS PMID:15537701
- Lrrk2 (leucine-rich repeat kinase 2): involved in, TAS PMID:21307259
- Dnajc6 (DnaJ heat shock protein family (Hsp40) member C6): involved in, IMP PMID:20160091
- Rab5a (RAB5A, member RAS oncogene family): involved in, IEA; ISO
- Ap3b2 (adaptor-related protein complex 3, beta 2 subunit): involved in, NAS PMID:15537701
- Syt1 (synaptotagmin I): involved in, ISO; IEA
- Rab3a (RAB3A, member RAS oncogene family): involved in, ISS (occurs in hippocampal neuron); ISO
- Sh3gl1 (SH3-domain GRB2-like 1): involved in, IDA PMID:29953872
- Otof (otoferlin): involved in, IBA
- Synj1 (synaptojanin 1): involved in, IMP PMID:10535736; IMP PMID:18093523; IDA PMID:29953872; ISS; 1 more
- Ap3m2 (adaptor-related protein complex 3, mu 2 subunit): involved in, NAS PMID:15537701
- Git1 (GIT ArfGAP 1): involved in, IBA

Complexes and other annotated entities (2):
- Neuronal AP-3 Adaptor complex, sigma3a variant: involved in, NAS PMID:15537701
- Neuronal AP-3 Adaptor complex, sigma3b variant: involved in, NAS PMID:15537701

Further genes annotated to more specific terms (55):
Btbd8, Grn, Dnm1, Picalm, Cltc, Bloc1s6, Vamp2, Ctbp1, Eps15l1, Scrib, Amph, Ap2m1, Cdk5, Ap1g1, Cd24a, Dnm1l, Sncg, Pacsin1, Sgip1, Ophn1, Tbc1d24, Dennd1a, Myo5b, Dnm2, Synj2,
Snca, Sncb, Pik3c3, Ap2s1, Bcl2l1, Sh3gl2, Arf6, Nlgn3, Ston1, Itsn2, Bltp1, Clta, Snap91, Fcho2, Ap2a1, Canx, Ston2, Rab27b, Fcho1, Itsn1, Stx1a, Dnm3, Capn2, Atp8a1, Ap2b1,
Cltb, Diaph1, Bin1, Ap2a2, Rab7

Identifier: GO:0036465
Parent terms: is a transport; is a establishment of localization in cell; part of synaptic vesicle cycle
Child terms with annotated genes: synaptic vesicle recycling via endosome (11); synaptic vesicle endocytosis (59)
